# glutamate synthase activity

Organism: Escherichia coli K-12
Source: Gene Ontology annotations
Aspect: molecular function
Evidence codes: IBA biological aspect of ancestor; IEA electronic annotation

Catalysis of the formation of L-glutamine and 2-oxoglutarate from L-glutamate, using NADH, NADPH or ferredoxin as hydrogen acceptors.

Genes annotated directly (1):
- gltB (glutamate synthase subunit GltB): enables, IEA; IBA

Further genes annotated to more specific terms (1):
- gltD (glutamate synthase subunit GltD)

Identifier: GO:0015930
Parent terms: is a oxidoreductase activity, acting on the CH-NH2 group of donors
Child terms with annotated genes: glutamate synthase (NADPH) activity (2)
